GO term: beta-catenin destruction complex binding
Species: Mus musculus
Database: Gene Ontology annotations
Description: Binding to a beta-catenin destruction complex.
Identifier: GO:1904713
Synonyms: APC-Axin-1-beta-catenin complex binding; Axin-APC-beta-catenin-GSK3B complex binding; BDC binding; beta-catenin degradation complex binding
Parent terms: is a protein-containing complex binding
Aspect: molecular function
Evidence codes: IEA electronic annotation; IPI physical interaction; ISO sequence orthology

Genes annotated directly (2):
- Amer1 (APC membrane recruitment 1): enables, IEA; ISO
- Lrrk2 (leucine-rich repeat kinase 2): enables, IPI with Axin1, Ctnnb1, Gsk3b (occurs in cytoplasm; occurs in brain) PMID:22899650
